Transcription factor: Nr3c1 (nuclear receptor subfamily 3, group C, member 1) (part 2 of 5)
Species: Mus musculus
Database: TFLink, small- and large-scale evidence

Targets, continued:
Stx4a, Slc36a3, Trpa1, Nedd4, Pknox1, Mapk3, Olah, Nphs2, Pak2, Vamp8, Cxcl17, Hexb, Stim1, Padi1, Cavin1, Apaf1, Tmem64, Cyp26a1, Mmrn1, Smc2, Ptk2b, Cdh2, Yme1l1, Tdrp, Cd209a,
Marchf8, Gm37388, Mb, Nsun2, Lin54, Lemd2, Itga8, Lrrc1, Mtmr6, Fhod3, Dexi, Atg9b, Zfp981, Stc1, Esco2, Zmym3, Golga7b, Fam91a1, Tpcn1, Gns, Lin52, Slc7a4, Rnf224, Esm1, Diras2,
Kiaa0100, Tspan15, Ugt2b34, Mafb, Tll2, Cd200r3, Chst9, Hacl1, Usp45, Glis3, Phf2, Gpx1, Gmppa, Prr5, Alyref2, Nadk2, Lcn2, Tlr5, Srsf2, Efhb, Ephb4, Zswim7, Lrrc7, Bche, Smc4,
Phyhip, Zfp36, Senp2, Ostc, Echdc1, Ahnak2, Pglyrp4, Katnbl1, Nppb, Wbp4, Rusf1, Ighv8-5, Bloc1s4, Ctdp1, Or4p19, Rabggtb, Sec23ip, Zdhhc15, 4930519P11Rik, Slc4a10, Crip2, Cib3, Kctd8, Taf6, Trim50,
Chpf2, Memo1, H2bc18, Fgf10, Ghr, Gm15737, Pnkp, Znrf4, Nt5c2, Xiap, Tecr, Serp1, Or5ae2, Gm9958, Utp3, A730049H05Rik, 1700008P02Rik, Rmi1, Smim29, Pld5, Mcmbp, 2310034G01Rik, Or4a77, Tmem143, Layn,
Mib1, Hip1r, Lamtor3, Nek7, Bbof1, Nedd4l, Gm14401, Cyp2a12, Smyd2, Tchhl1, Lrrk1, Ift56, Spata6, Vrtn, Hcfc2, Slfnl1, Vpreb3, Gm20532, Chst3, Cbx7, Pdzrn4, Map7, Ap3b2, Tmem230, Sephs2,
Gapdh, Snx10, Gstt4, Asap1, Fam50b, Lyz2, Gata2, Slfn14, Hsd3b6, Dph3, G3bp1, Or12e8, Prkg2, Tnfrsf19, Hid1, Crkl, Higd2a, Fcho1, Rps26, H2az1, Phactr1, Fmnl1, Cdc50a, Rps17, Rps10,
Zfp599, Thumpd2, Plcb2, Atp6v0b, Tnfrsf1b, Ccdc137, Abcd2, Eml1, Enpp4, Fcmr, Mtarc2, Urah, Cherp, Wtap, Cant1, Dchs2, Cfl1, Rara, Ighv2-6, Gmnn, Cmtm4, Clec4a3, Phospho1, Fzd6, Nt5c3,
Ss18l2, Rab5c, Calb1, Tra2a, Wasf3, Mrpl40, Tmco6, Gpr83, Ap5b1, 4930524J08Rik, Pmpcb, Rbm26, Stfa3, Amdhd2, Slc43a3, Ndst4, Prpf4b, Ostm1, Ntsr1, Cacna2d2, Gspt1, Apoa1, Grb2, Cox11, Ppfia2,
Akr1c21, Sema7a, Igsf5, Fbxl5, Cnpy3, Fabp5, Cd247, Sec16a, Phb1, Gpd2, Dot1l, Dbh, Igkv8-30, Gm28053, Lrrc56, Hps1, Cstad, Nop56, Pfdn2, Zyx, Nr0b1, Aldh18a1, Tmub1, Atg10, Pten,
Get3, Ranbp3, Syn1, Phox2b, Trem2, Prkg1, Cdk6, Gpr20, Gprc5a, Or10z1, Tjp3, Pnpla2, Kpna7, Cplx3, Sdhaf1, Cdc23, Slc35g1, Icos, Cox7a2l, Rpl37, Sulf1, Lyl1, Wdr5b, Mcm2, Vezt,
Acot1, Snrnp25, Zfand6, Pfkl, Nt5c, Cyb5a, Mfn1, Abcb1a, Ptgr2, Slc4a3, Lurap1l, Oas1f, Cd82, Dtwd2, Pigb, Kpnb1, Grin2b, Tsen15, S1pr3, Gtpbp10, Nr5a1, Ifitm7, C1qtnf2, Timm17a, Syce1l,
Hsd3b7, Ogn, Sncg, Epha4, Acss3, Get4, Tyk2, Atoh8, Slitrk5, Icam5, Bst1, Pom121l2, Park7, Rdh16, Morf4l1, Ephx4, Cts7, Mpped2, Or2d3, 1600014C23Rik, Gsto1, Pdx1, Tnfrsf22, Csmd1, Atosa,
Lipk, Pole, Sgpp1, Grik2, Mapk15, Lsm2, Ndufa2, Proz, Exoc5, Ecel1, Atp6v1d, Ttn, Emid1, Mrps9, Tlcd3b, Dmbx1, Cdadc1, Efhc1, Dlg5, Rpl36, Nalf1, Btaf1, H2-M2, Afg3l2, Bahd1,
Spata20, Mpped1, Gm28051, Mvp, Mrps17, Htr5a, Lyrm4, Mindy1, Pop1, Sphk2, Smpd5, Ep300, Creb3l4, Neurl2, Krtap12-20, Slc26a1, Zfp11, Chrna4, Ift70a1, Dppa1, Tarbp1, Afg1l, Ttyh3, Il22ra2, Rai2,
Bcl9, Rttn, Kcnk2, Nyap1, 3110082J24Rik, Rhbdl2, Ankrd10, Pias1, Krtap4-8, Ccnt2, Sp110, Parp10, Tsen2, Tubb4b, Dse, Prm2, Oaz2, C2cd4b, St8sia5, Zfp114, Ribc1, Psme3, Clstn2, Slc13a2, Anxa3,
Krt14, Asxl1, Traj57, Ephx3, Adamts8, Dok7, Tmem100, Rbm5, Gm5414, Renbp, Unc50, Klhl3, Nqo1, Il18r1, Pip5k1b, Notch4, 5730596B20Rik, Igfbp1, Ark2n, Rtkn2, Avpr1a, Pkd2, Phkb, Gpsm2, B4gat1,
Or1j11, Gm20517, Stambpl1, Chd4, Mtfr2, Or56a5, Mllt11, Klrb1, Kdm1b, Cyp2c29, Rbmx2, F2r, Gpkow, Mark1, Tamm41, Slc24a5, Zfp747l1, Slc37a4, Snap29, Cluh, Bin3, Shisa3, Lrpprc, Leng1, Creld1,
Sack1b, Cfl2, Smarce1, Erap1, Cyrib, Slc25a13, Ldlrad2, Tex264, Naa25, 4930518I15Rik, Igsf23, Poli, Asic1, Mknk2, Tmt1a2, Il12b, Frat1, Mkrn2, Fhip1a, Ferd3l, Ibsp, Trim6, Or11g24, Pde5a, Iqank1,
Csde1, Fdft1, Pnp, Traj27, Trim21, Crisp3, Gxylt1, Dolk, Gh, Sbf1, Spam1, Rhobtb3, Ppid, Pou2f2, Cox7c, Mrpl10, Ift74, Ube4b, Etfb, Hspa2, Hsd17b13, Tgm4, Eef1akmt3, Pcdhb15, Or2b7,
Il16, Dll3, Pwp2, Adss1, Sec13, Bbip1, Cnksr1, Hsp90aa1, 4930544D05Rik, Pou2af3, Rab40b, Fimp1, Sned1, Pik3ip1, Slc26a4, Cacng6, Glycam1, Tmie, Smad2, Gab2, Cmtm8, Areg, P2ry10b, Cryge, Wdr74,
Arpp19, Ddx20, Amy1, Rnaseh1, Slc16a12, Or6c215, 2410002F23Rik, Hspbp1, Yeats2, Serinc2, Adprh, Dmrt2, Cwc22, Gnmt, Tas1r3, Cxcl16, Ptpn21, Cntrob, Slc7a14, Itln1, Agr2, Gjb4, Prpf19, Gm10644, Rab24,
Bspry, Psd4, Gulp1, Mgrn1, Ube2m, Klhdc7a, Gramd1c, Olfml2b, Fat3, Wsb1, Atp8b5, Eloa, Jak3, Cnppd1, B3gat2, Kif26b, Serpini1, Stc2, Pradc1, Fmo2, Gimd1, Polr2l, Ip6k2, Fam78a, Ces1g,
Upp1, Idnk, Gadl1, Pde9a, Tdrd7, Kdm5b, Nfat5, Itpa, Aamp, Vmn2r79, Tmbim1, Fam169b, Or11l3, Gm11027, Kng1, Fam110b, Akt2, Gpt, Gm10267, Zeb1, Rho, Tesk2, Ikzf4, Gbp8, Lrrc2,
Aldoc, Zswim8, Gm10300, Crlf3, Aifm1, Tmem150b, Ccdc9b, Gpr31, Yju2, Tnfaip1, Serpinb2, Patz1, Itgb8, Zfp598, Kctd15, Gm20509, 1700020N01Rik, Tysnd1, Erbb2, Csf1r, Pex12, Clic4, Klhl28, Oprm1, Ten1,
Ece1, Mx1, Ap1g1, Erlec1, Cpsf1, Or10ac1, Nfatc4, Mgat2, Nme6, Cntn5, Ugt1a1, Or5k3, Stard3, Zer1, P3h1, Rheb, Rag2, Mrpl19, Rin1, Dgcr8, Sik2, Arfgef2, Sord, Triqk, Dop1b,
Gabra4, Lmx1a, Wasl, Elp6, Susd5, Bag3, Alx4, Rilpl1, Gm5150, Zfp536, Upk2, Nkap, Braf, Slco1b2, Ak9, Parva, Zfp212, Tns4, Pkd1l2, Lrrd1, Pcolce, Cyp2c70, Fabp7, Fam167a, Nup54,
F12, Or10j3, Nlrp1a, Galnt3, Slc6a3, Plpp7, Ppp1r21, Mdfic, Col19a1, Rc3h1, Klhl26, Rbm17, Dennd11, Sin3b, Rec114, Eef1akmt2, Dpp8, Cog6, Kcne1, Mcrip2, Gcnt1, Ckap2l, Spo11, Cfap44, Agpat1,
Magohb, Or8k22, B3glct, Cited1, Rtf1, Nkx2-5, Tshz3, Parpbp, Slc25a12, Pigg, Allc, Rwdd1, Aadacl2fm3, Psmc5, Or6z6, Ankrd34a, Tmco1, Ighv1-23, Rab39a, Tmem109, Dcxr, Tedc2, Nudt16l2, Gna12, Rcbtb2,
Atg16l2, Rab25, Acsl3, Mrpl41, Riox2, Tmem253, Cbx5, Mfge8, Zglp1, Hfm1, Myh10, Vasp, Bod1, Dhrs11, Ppef2, D17H6S53E, Sccpdh, Ogt, Palm, Foxn1, Cyp4f18, Mvb12a, Hhip, Sycp2, Tjp2,
Efl1, Cyp4b1, Dusp11, Cmtr1, Scgb2b27, Ppp4r3a, Socs7, Tmem243, Snrnp70, Sertad4, Cars1, Cinp, Sprr1a, Jrkl, Lypd10, Mideas, Grap, Dnaaf2, Erbin, Adtrp, Adsl, Lrig2, Akr1a1, Eps8l3, Hk3,
Nlrp4e, Slc22a23, Vinac1, Mlxipl, Zfp710, Commd4, Eaf1, Elapor1, Tbc1d16, Frmd4a, Gm10295, Abcc6, Ano2, Tstd2, Parn, Prss21, Fut1, Plk5, Pggt1b, Ubxn4, Ercc6l2, Wdr26, Wdr75, Or2at1, Taf13,
Cyp7a1, Was, Ly6d, Kcnq3, Rasgrf2, Ssr4, Wbp2, Ndufv3, Gucy1b2, Usp33, Slc25a48, Fadd, Camk2a, Mrnip, Rpl3l, Chsy1, Gch1, BC049762, Dapk1, Pdlim5, Rbl1, Dym, Cacnb3, Ddit4, Spred3,
Elmod3, Tlr11, Rtp4, Ywhaq, Nvl, Tomm6, Capn3, Agmat, Fbxo21, Cybb, Exosc2, Phactr2, Tnfrsf23, Tube1, Ctsd, Gtf3c2, Rnf128, Inip, Mid1ip1, Ly6f, Gja8, Atad1, Grcc10, Cfd, Wdr45b,
Ror1, Osbp, Siah1b, 1700010I14Rik, F2rl2, Arhgap22, Slc11a2, Cyp2c68, Cnr2, Adam17, Slco1a4, Sirpd, Bcor, Grhl2, Dusp1, Mapk1ip1l, Gpr18, Clpsl2, Mrfap1, Serpina1b, Sox12, Alms1, Mest, Tmem212, Atp8b3,
Tbl2, Nup85, Pcdhb14, Arid5a, Rhod, Tmem102, Fsd1, Tmem47, Kcnc4, Psip1, Vmn1r68, Gpr3, Sec61b, Dmap1, Gria4, Rbm44, Nr4a2, Fkbp5, Dhodh, U2af1, Ppp6r2, Itga11, Dok1, Ift140, Psmb2,
Muc13, Frrs1, Zfp760, Vipr2, Hira, Pex5, Lcat, Htr2b, Pate13, Mroh7, Zfp957, Ero1a, Card6, Wfdc2, Mtmr1, Elmo1, Cecr2, Mapk6, Anxa5, Cd200r1l, Arr3, 4930544L04Rik, Slpi, Rbm18, Fbxo17,
Ankrd45, Ppp4c, Ly6m, Pxdn, Prr23a4, Krtap16-1, Rbm14, Yrdc, Akr1c13, Pet100, Tmc3, Gdap1, Sim1, Sqle, Pigyl, Smim10l1, Birc5, Dock5, Il23r, Daam2, Nlrp14, Exoc6, Syf2, Prl7c1, Snai3,
Sgsm1, Fat1, Gcc2, Zdhhc19, Eif3b, Rex2, Ttr, Wac, Ier5l, Gata3os, Chrna10, Sgcz, Spats2, Gng2, 2210016L21Rik, Or1f12, Psma8, Rnf125, Ntrk1, Prss3, Nat8f1, Slc23a3, H2ac18, Sri, 2200002J24Rik,
Tgfa, Rps15, Garem1, Paxbp1, Cdc42ep3, Zfp932, Rassf9, Acvr2a, Btnl9, D630036H23Rik, Flt4, Apba2, Rab8b, Atp9b, Pgm5, Nkx1-2, Cacna1a, Rcan1, Daw1, Traj56, Srsf7, Slx1b, Rasgef1a, Slc30a5, Psg27,
Zfp384, Fam228a, Lama5, Brcc3, Inppl1, Irf1, Cryga, Acsm1, Rimbp2, Slc1a6, Eif5, Tgfbr3, Ftdc1, Brsk1, Lancl2, Krt86, Lypd8l, Or10v5, Chst1, Lpar6, Agtr1a, Larp1b, Ldhd, Meox1, Lrrc23,
Sprn, Slc34a2, Fhl1, Nop2, St6galnac6, Bfsp2, Oxct2a, Rbm7, Spata24, Zfp185, Dgcr2, Slco2a1, Sdf4, Camk1g, Fgf17, Fdx2, Pttg1ip, Snap47, Sack1g, Bpifa3, Pdf, Borcs5, Map3k20, Trbv5, Ddx19b,
Ugt2b36, 3110070M22Rik, Cd47, Ube2q2, Clcc1, Oas2, Gm10985, Msrb1, Gcsh, Fcgrt, 4930442H23Rik, Astl, Rbp3, Eppin, Ahcyl2, Xpot, Npas2, Ptprs, Synj2, Radil, Gm42421, Grk6, Rarres1, Gmfg, Kat5,
Gle1, Tmeff1, Fzd9, Adrb3, Ehhadh, Pinlyp, Ggh, Gng7, Ighv1-67, Ifna16, Plekhf1, AW554918, Nsdhl, Ddx60, Mas1, Psmb6, Fcamr, Cyp4f15, Scn8a, Slc41a3, Elk3, Tcte2, Zfp958, Cdyl, Ccdc39,
Hspbap1, Lrrc31, Fxn, Zdhhc23, Gm4894, Gstm4, Tgs1, Sac3d1, Rdh16f2, Gripap1, Adra1d, Ccnk, Gnb1l, Tmem184b, Ciao1, Krtap2-22, Lta, Trav16n, Ndufb8, Oaf, Zfp39, Dusp8, Pate10, Sox15, Gpbp1l1,
Slc26a11, Prkce, Igkj4, Enpp6, Traj44, Zfp366, Sec22a, Mrpl39, Capn8, Pip4k2b, Rps6kb1, Smurf1, Rab5b, Atp10b, Tm7sf2, Zfpm1, Sar1a, Atp6v1c1, Or5w13, Ccdc42, Abracl, Vps35l, Asb7, Cyp2c23, Foxr1,
Malt1, Gan, Gpx6, Pla2g1b, Grb14, Larp1, Zscan21, Cd19, Mdc1, Armc10, Trio, Gm21973, Kifc5b, Cox7b, Tmem220, Smad9, Crhr2, Ociad1, Ctnna3, Klhl17, Hsd3b1, Atp1b3, Shisa5, Ipo9, Cited2,
Fam174a, Fam168a, Bgn, Gnai1, Mapk11, B3galnt2, Acadl, Rnase6, Tubb2b, Plch1, Ric8b, Hps4, Psmd13, Septin9, Akr1e1, Ctbs, Rtn4rl2, Slc2a9, Pcnx4, Skor1, Rgs3, Gm11168, Slc1a7, Gm9961, Fgd1,
Fhip2a, Iqgap1, Nus1, Map3k5, Gorasp1, Gm26938, Prr12, Kera, Rasl10a, Serpina6, Clp1, Ptp4a3, Gpsm3, Pecam1, Nelfcd, Xpr1, Dcaf13, Gtf3c6, Lpxn, Ift54, S100a8, Clcn4, Lrrc47, Micos10, Surf2,
Taf10, Rnf7, Idh3b, Muc2, Gm11042, Hspa12b, Tusc1, Fan1, Epc2, Zfp119a, Tmem204, Il22ra1, Aqp5, Hspa13, Cstf2t, Axl, Rps16, Bet1l, Fcrl5, Il4, Hmgxb3, Stk36, Aoah, Cfap91, Sec31a,
Gm43552, Or51e2, Tmem265, Itgb5, Rubcn, Simc1, Clic3, Gpr75, Polr2d, Ccl25, Mxra8, Racgap1, Sez6l, Mdga2, Or4k37, Ferry3, Vmn1r84, Sult6b1, Mdfi, Snorc, Lrrc20, Nhlrc2, Dek, Pi4ka, Ulbp1,
Stk31, Ccdc97, Bbs12, Cryba2, Sst, Meox2, Slc30a10, Arhgef6, Kif18b, Bckdk, L3mbtl3, Angpt2, Hook2, Phlda2, Tmem274, 9130213A22Rik, Spata6l, Ttc14, Dph7, Eif4e3, Snap23, Gpr108, S100a13, Ctdspl, Vtn,
Tlnrd1, Msl1, Ung, Mrpl48, Cyp2j5, Prtn3, Nol10, Ca3, Or2b4, Dcaf11, Frmd8, Tax1bp3, Tenm4, Kcnk10, Tmem192, Gm17490, Zfp942, Khdc1a, Slc6a20a, Fam227a, Batf2, Zfp964, Rpusd4, Ufc1, Slc7a11,
Il20rb, Cdc34, Chst10, Ptpn14, Tspan14, Cimap2, Upk1b, Atpaf1, Leprotl1, Cd59b, Atp6v0a4, Ubr2, Cd99l2, Mreg, Gm9955, Sirpb1b, Tiparp, Nr2e1, Folr2, Mtmr9, Map3k1, Phf11b, Ctsk, Hcn3, Zfp786,
Galr2, Lpar4, Maskbp3, Dqx1, Tgds, Smad6, Adrm1, Sema6c, Plcb3, Glb1l2, Wdr1, Cfap69, Ttll6, Naa35, Rnf40, Amdhd1, Ildr2, Insig1, Tmem70, Serpina1a, Itch, Kcnb2, Nudt16l1, Enox1, Bpifb2,
Cdca7, Tmem41a, Angptl3, Ap2s1, Dnah17, Rprd2, Gramd2b, Or11h4, Hoxd10, Fezf2, Trim55, Tead2, Stk38, Gabpb2, Srd5a3, Wdfy2, Smim19, Ighv3-3, Traj19, Tecta, 3300002I08Rik, Mmp21, Taar4, Ankrd16, Ift46,
Pdcd2l, Cox7a2, Slc35e4, Chtf18, Apcs, Stpg1, G6pc1, Alg6, Adamts14, Yipf1, Fbh1, Cidec, Mrpl21, Themis3, Ampd2, Ms4a4b, Gdf15, Csmd3, Cops9, Mtif3, Slc26a7, Ano3, Tmem198, Fcgr1, Inha,
Slc26a3, Aqp4, Jpt1, Prr15, Tent2, Kcne3, Smcp, Pi4k2a, Aoc2, Gstp1, Tmem158, Lyzl6, Utp15, Gm10549, Glrx3, Fam135b, Trabd, Cyb5r2, Pcca, Nms, Ndufa9, Zfyve19, Slco4c1, Irx3, Tuft1,
Nap1l3, Or4a70, Cnot11, Ndufa5, Rab29, Dennd6a, Ccdc171, Ppib, Anxa2, Slc25a21, Vat1, Gm20696, Snx21, Speer4d, Adam34, Gfy, Tmem170, Dgka, Actg2, I0C0044D17Rik, Ogdh, Tcim, Gm28778, Cetn1, Mphosph9,
Glp2r, D930048N14Rik, Klhdc2, Tbc1d1, Cox19, 4930507D05Rik, Trpt1, Prpsap1, Isca2, Nr1d1, Matn3, Aste1, Rufy1, Hemgn, Trbv13-3, Syce2, Matn2, Armc9, Ca12, Zfp251, Xrcc3, Adat2, Gm49486, Pgpep1, Cnn2,
Sat1, Vmn1r11, Dnaja3, Slc35f5, Vps13a, A730061H03Rik, P2ry13, Dram1, Lrch4, Abca12, Rnf4, LTO1, Eml3, Arf2, Arl2bp, Iigp1, Tspan1, Drc1, Slc38a8, Or2t46, Dhx32, Scrn3, Rita1, Rps6ka4, Slc9a3,
Urb2, Psmc4, Bpifa1, Mrps25, Tmem156, Ift57, Rsl1, Bmp2k, Zfp623, Rnf157, Sctr, Aldh3b2, Hsd17b10, Trav6d-3, Larp4b, Tuba1a, Srsf9, Slc12a8, Dtx4, Tmem132b, Polr1e, Pdk4, Hsdl1, Calml3, Upk3b,
Tgm6, Or4d10, Hsd17b2, Rcc1, Naip5, Zkscan16, Rida, Hmgb4, Nat1, Dpp3, Kcnj1, Noc4l, Mcoln2, Sdc3, Zfp691, Xylt1, Islr, Acsl1, Crbn, Lamtor2, Gm13199, Ppargc1a, Fanca, Pde1c, Hsd3b5,
Gfod1, Olfml1, Esrp2, Cyp2d9, Naa30, Fam193b, Surf6, Usp48, Timp1, Tmprss13, Clic6, Diaph2, Serpinb13, Fam217a, Adamts19, Klkb1, Tecpr1, Gkn3, Pcdhgb5, 4930503L19Rik, Aurka, Unc80, Atp6v0a2, Fam110d, Tmem108,
Sdf2, Sfpq, Mrps5, P3h4, Klra17, Rab37, Slc35a2, Klk10, Pin1, Tmem237, Ksr2, Pex19, Fam25a, Ddx49, Sec61a2, Krabd3, Ces1h, Cops4, Mboat2, Mcm10, Evc2, Nefl, Txnrd2, C1galt1, Mov10l1,
Itgb4, H2-D1, Agxt, Uqcrc2, Fcgbpl1, Odf2, Gfod2, Ccm2, Snx15, Tusc3, Emilin3, Chd8, Zfp13, Pecr, Baiap2l2, Crtc1, Gm7008, Ankrd48, Dsg2, Syce3, Tnfrsf25, Ccdc60, Adgrd1, Impact, Mterf1b,
Isoc2b, Ifrd1, Usp27x, Zfp800, Ighv8-8, Ppp1r14d, Ociad2, Mroh8, Sh3glb1, Pum2, Iqch, Cer1, Shoc2, Unc5cl, Syp, Ogfr, Phf24, Rnf144a, Fam185a, Plcg1, Pdzd4, Serhl, Tdrd6, Cdc20, Espn,
Uck1, Msh6, Kazald1, Zfp7, Rln3, Ivd, Acap1, Haus4, H2-K1, Rdm1, Plekha1, Dzip1l, St8sia6, Tmx3, Trpv1, Spata22, Ctf1, Glmn, Irf8, Ghrl, Tvp23a, Pbdc1, Prss52, Apol9a, Lmcd1,
Nup35, Mrpl52, Cyp2d11, Ankib1, Fuz, Sox13, Mmadhc, Ikzf2, Syde1, Nub1, Cmtm6, Rbm4, Ampd3, Ppp1r35, Ca6, Upk3a, Cgrrf1, Lamc1, Lrrc32, Tdrkh, Nudt12, Traip, Apba1, Prpf40a, Rgs19,
Ghrh, Mrps21, Ecd, Sgce, Pak6, Mt2, Slc25a53, Hnrnpd, Fbxo4, Inpp5e, Yy1, Gcc1, Plaat3, Tm4sf4, Bms1, Flacc1, Arf5, Emp1, Fuom, Extl2, Ggn, Tm9sf3, Col8a2, Igdcc4, Plcl1,
Pon2, Snrpd1, Cmpk2, Aqp2, Tpbg, Cenpx, Apoa4, Tor1a, Ptprn, Gm6793, Ush1g, Stmn4, Ube2l6, Mustn1, Il4i1, Rpl18, Fdps, Sdr39u1, Rp2, Prrg3, Dpp7, 1700018B08Rik, Tlcd5, Cox14, Rad51ap1,
Mier3, Retn, Stpg4, Dcp1b, Eif4b, A130051J06Rik, Pag1, Nhlrc3, Pes1, Pcdhga5, Mrps18c, Lmo7, Asap3, Ccdc86, Prr30, Obox5, Serpina1e, Necap2, Rbak, Tdg, Efemp2, Rab42, Timm8b, Cenpo, Mtmr12,
Syt1, Wnt9a, Rchy1, Adamts2, Irs1, Akr1c12, Gimap1, H2-Ab1, Kiss1, Pdzd8, Heg1, Mrpl18, Taf1b, Dok3, Pik3c2a, Tssc4, Ankhd1, Ppm1l, Kif12, Cldn20, E2f6, Rdh13, Apbb1, Akt1, Bmx,
Degs1l, Pex11b, Cnbd2, Or2d3c, Lca5l, Hgd, Tuba1c, Rrh, Fem1c, Oasl1, Tspan3, Mesd, Scyl1, Zfp804a, Apela, Cutc, Trmt10a, Or5t18, Ccng2, Spout1, Nfkbiz, R3hdm1, Prodh, Exd1, Eif3f,
Coil, Zfp109, Cimip2c, Azi2, Il12rb2, Ecscr, Mocs3, Them4, Cep83, Gosr1, Mill2, Spr, Helb, Trbv21, Limk1, Clk2, Gadd45b, Gapdhrt, Cit, Commd1, Bmp6, Htra3, Morn5, H2-T5, Tfdp2,
Bmpr1b, Pibf1, Sowahc, Tpm1, Fbxl16, Capns1, Dgke, Kmt5c, Pmel, Ccndbp1, Tob1, Artn, Aldh6a1, Akap9, Poldip3, Ppp2r5d, Tnik, Nprl3, Slc17a2, Rap2c, Cbx1, Pdzk1, Cyp2c67, Tmed1, Gpr19,
Pou6f2, Lxn, Plekhb2, Gabpb1, Msto1, Dohh, Pex3, Or6k6, Gng8, Ugt1a6a, Rgs21, Klhl6, Lgals1, Tmem51, Rab23, Prdm11, Spsb1, Adamts12, Nbeal2, Lrrc74b, Letm2, Prpf40b, Pamr1, Ccnt1, Scap,
Abce1, Gm4779, Fam13c, Adrm1b, Prdm8, Or2t43, Eid1, Gapt, Abhd2, Ak2, Srcin1, Trub1, Wdr19, Fam3c, Oxld1, Nr1h5, Ccdc22, Kank1, Acer1, Zfp809, Mis18bp1, Zfpm2, Nap1l5, S100a7l2, Fbxl20,
Spag11, Etv6, Pou6f1, Speer4c2, Cdhr2, Ints4, Tmed3, Lonrf2, Med17, Ccdc88c, Lep, Degs2, Poln, Zfp457, Glrx5, Adgrf5, Usp15, Arid3c, Xab2, B3galt4, Tmem145, Mis18a, Or56b34, Mylpf, Map2k7,
Defb23, Wdr83os, Schip1, Map4k3, Crls1, C1ql3, Thbs2, Gjc2, Alg14, Clspn, Ephb2, Pou5f1, Ecm2, Eif3a, Sec62, Zkscan8, Prr7, Map3k15, E030025P04Rik, Ninj2, Gatc, Dmwd, Acsf2, Wasf2, Papln,
Slc35g3, Rell1, Crebrf, Gclc, Sf3a2, Trib1, Cyp8b1, Tmem52, Parp12, Postn, Slc19a1, Ago3, Usp40, Rpl9-ps1, Stard3nl, Rhoj, Serpinb8, Fam219b, Pepd, Lmod1, Gm20441, Ftl1-ps1, Lrp12, Cel, Cblb,
Krt18, Fbxl3, Hspa5, Elovl2, Vgll1, Pabpc4l, Cdt1, Spata3, Otos, Il6st, Rragd, Hinfp, Pms1, Opcml, Btbd16, Aqp12, Slc16a6, Ngrn, Prpf3, Rbm27, Cidea, Ndn, Gm28305, Or6c6, Apbb3,
Or52ab7, Angel1, Efhc2, Zfand2b, Kcna6, Zfp46, Ttc24, Pdcd11, Acnat2, Ankrd13c, Or8k16, Ttll3, Lfng, Ccdc18, Rps6, Ywhah, Spock1, Kcnd2, Ighv7-3, Tmem144, Mkln1, Omp, Usp39, Asb8, Ankfy1,
Spcs2, Pygl, Aen, Syt11, Antxr1, Lysmd3, Ppip5k2, Tmem132c, Zfp948, Nr2c2ap, Hlf, Or10j27, Gpr161, Pate4, Bud13, Chchd7, Rnf43, Srp14, L3hypdh, Or2t29, Gm3187, Frmpd1, Csnk1g1, Ncbp2as2, Rrp15,
Peli2, Gm8369, Cacng1, Abca4, P2rx7, Rest, Manea, Gpt2, Zfp87, Cav3, Rassf6, Pltp, 4930523C07Rik, Slc39a4, Tprn, Wtip, Toe1, Pde8b, Prl, Ank1, H2ac20, Apex2, Zfp110, Ttc19, Dffa,
Klhl21, Il2ra, Ecpas, Apbb2, Rfc5, Nlgn3, Ugt1a2, Gps1, Mylk, Rmdn1, Tango6, Nr2e3, Skp1, Cdsn, Sh3bgr, Hadha, Pip5k1c, Slamf7, Fam120c, Tgfbr2, Ly6c2, Or12k7, Gal, Gadd45a, AI987944,
Smim35, Aldh1l2, Lonrf1, Gnl1, Adgrf4, Apol7a, Pde11a, Rrp9, Strn4, Yipf5, Ndufs3, Rnft2, Cxcr1, Ccdc89, Kif5c, Snx7, Mtco2, Ccdc57, Eri1, Traj9, Cpsf2, Or2b28, Olfm3, Myadml2, Col7a1,
Bivm, Rpl3, Pramel5, Dusp5, Angpt1, Tfpi2, Cdipt, Ces2a, Evpl, Litaf, Mlxip, Lrfn3, Hectd2, Wrap53, Stmn3, Prxl2b, Chrna2, Plxnc1, Thbs1, Hoxb5, Fbxl9, Sfrp2, Trim68, Exosc8, Gnai3,
Cdc37, Cdc42bpb, Mccc1, Krtap13-22, Nop16, Hrh1, Grhl1, Eci2, Lyrm2, Nxph3, Ncoa6, Gpr37, H2bc12, Or4a79, Mmel1, Zfp180, Mrto4, Cep295, Prss51, Pilrb1, Ndufv2, Tcirg1, Nexn, Eif3d, Capza1,
Tmem183a, Tssk2, Igkv3-5, Muc19, Cldn3, Drc3, Nrp2, Pkig, Wdr93, Sh2d1b1, Slc15a3, Gtf3a, Krt74, Sgms2, Ntn4, Nsa2, Fh1, Nfil3, Man1b1, Krtap10-27, Prpf39, Gsto2, Ldlr, Snrnp200, Adamts7,
Gcnt3, Mrpl49, Ppp1r3d, Cacna1s, Alg9, Mtpn, Hdac5, Cd209e, Fancd2os, Mtcl3, Gm11175, Rrp1, Lck, Mal, Haus6, Grm8, Akap11, Chi3l1, Brms1l, Trafd1, Rab5a, Pdap1, Clrn3, Cnot8, Rdh10,
Commd1b, Rab6b, Ssu72, Lum, Ifi27l2b, G6pdx, Aftph, Ube3c, Timm50, Cdr2l, Foxf2, Slc2a8, Reg3g, Cxcl10, Pin4, Prmt7, Scaf4, Or14a256, 1700013G24Rik, Foxn3, Gm10945, Gm16181, Cx3cr1, Mcrs1, Ormdl1,
Phldb3, Ndrg2, Nod1, Bri3, Nhsl1, Pgap4, Peg10, Ccdc85b, Fndc3a, Zmynd19, Atp10a, Prss16, Gpaa1, Entrep1, 2310061I04Rik, Slc25a40, Lsm4, Lamc2, Dnajc12, Tmem69, Cnksr3, Pou2f1, Prr36, Muc17, Pip4p1,
Or6y1, Synm, Isg20l2, Optn, Hoxa7, Rfxap, Ctag2l1, Galns, Trpc3, Nol6, Cacybp, Bmper, Csf2rb2, Uox, Bub1, Cd209d, Plat, 4933402D24Rik, Mrgbp, Flt3, Mrpl20, Gm21981, Nod2, Adamtsl3, Kcnab1,
Gm12117, Acaa1a, Rabgef1, Rpl32, Vbp1, Efcab5, Aurkb, Slc22a21, Fzd5, Hoxa5, Adh6a, Gdf2, Brme1, Cyren, Zfp1005, Elp3, Trim41, Sbds, Tsen34, Trpc4ap, Tnfrsf4, Tsc22d4, Rnf227, Cyp2c69, Mtnr1a,
Asah2, Cadps2, Mucl3, Lce1m, Abcg3, Taar5, Nrtn, Psg16, Lactb2, Mapk9, Mmp12, Zfp383, Slc13a3, Itgb7, Jph3, Acads, Mxd1, Psma3, Mroh3, Traj53, Cobl, Klf16, Becn1, Cd226, Trim71,
Fau, Il1r2, Trappc12, Gnb5, Gatb, Ccl7, Sugct, Wipf1, Hras, Nup50, Afap1l2, Kyat1, Frmd7, Sgcd, Ascl4, Olr1, Dguok, Thoc3, Chrm2, Usp16, Prom2, Ppp1r16b, Hrh4, Adgrl1, Dnttip2,
Treml6, Syne4, Trabd2b, Trmt1, Vdac3, Nme3, Dnajc9, Mtmr4, A930002H24Rik, Ncoa2, C1qa, Commd10, Eif4e2, Lmntd1, Ankrd46, Acr, Cfap97, Fdxr, Gm14403, Mapk8, Or8b101, Gpn1, Cbll1, Lsm8, Galnt14,
Fkbp15, Tmem179b, Duxf4, Slc35d2, Mbtps2, Stau2, 4930480E11Rik, Or10a3, Rpl7, Copg2, Ttll8, Rsrp1, Irak2, Capns2, Ufm1, Hnf1a, Ifit1, Stkld1, Pacs2, Pcdhb19, Armcx3, H2ac22, Cdc16, Shcbp1, Prss33,
Ighd, Fcf1, Fsip2l, Tmem128, Rsph10b, Bcl7c, Gm20695, Ctsf, Or52n20, C1qtnf7, Satb1, Zcchc2, Trp53i11, Actr3, Slc25a43, Mto1, Lrp3, Tmem198b, Tmem185a, St6galnac1, 2210017I01Rik, Mtcl2, Slc22a12, Ttpal, Zfp639,
Rab11fip4, Tmem97, Rfx2, Fam98c, Igkv1-135, Cadm2, Tiam1, Vdac1, Defb20, Rpn1, Dhdds, Use1, Gm9817, Or9g4, Clpp, Magi3, Uchl3, Serf2, Ubqln2, Gata6, Laptm5, Nbdy, Kdelr3, Alox12e, Aga,
Rnf170, Timm8a2, Alx3, Kdm8, Abcb5, Lhx8, Reep2, Uqcc2, Bpifb4, Ube4a, Zfp385b, Hmgn1, Hdgfl3, Map3k13, Lrrcc1, Tcta, Rimkla, Ssbp1, Ppp1r16a, Dnajb9, G430049J08Rik, Or6b3, Hjv, Tmx2, Crct1,
Krt83, Flnc, B3galt2, Cd37, Phactr4, Grin2c, Cyp2d12, Rhobtb1, Myh3, Ccdc174, Zfp12, Trim29, Insrr, Iigp1c, Adamts1, Slc22a1, Sil1, Gpr88, Ighv1-26, Zfp268, AU041133, Stam2, Tyrobp, Cep250, Eps15l1,
Hmgcs1, Cyp4a31, Fiz1, Ndufs5, Ubac2, Bclaf3, Csnk2a2ip, Tedc1, Slc6a6, Apoe, Enpep, S100a3, Ensa, Rps7, Akr1c19, Tcstv6a, Rapgef3, Uba7, Tubgcp5, Fcgr2b, Erln, Mrpl4, Ephx2, Alox5, Col5a2,
Cep170b, Wdr18, Ccdc192, Trpv4, Or7g16, Gm17482, Vipr1, Rhoq, Gpbp1, Magea13, Snai1, Rmc1, Gda, Bub1b, Wsb2, Tas2r117, Ube2l3, Ugt1a9, Aoc1l3, Zbtb1, Pmepa1, Cd3g, Gab1, Cxcl9, Pdgfb,
Or10d1c, Prss40, Ogfod3, Sanbr, Zbtb40, Pspn, Anapc5, Macc1, F3, Pnpla1, Slc51b, Hoxc8, Syk, Acmsd, Tmem87b, 2610028H24Rik, Smim41, Nos1, Mms19, Igfn1, Meiosin, Mnd1, Mrps18a, Pafah1b2, Mbd4,
CN725425, Tymp, Trim32, Dixdc1, Gpr25, Cep85, Fez1, Stx19, Glipr1l1, Loxl4, C2cd5, Abhd10, Mdn1, Ryr3, Fmn1, Cyp2c38, Trp53rka, Zfp583, Dmxl2, Fads2, Slit2, Il20ra, Lrrc26, Prep, Cdc25b,
Retreg1, Pdcl2, Cnot7, Ncoa5, Phf12, Cxcr5, Casq2, Thap1, F11, Tex19.1, Cbs, Rad51b, Commd2, Spata31e5, Cyp2s1, Mertk, Mocos, Mab21l1, C1d, Slc43a1, Vsig8, Nkx3-1, Smpdl3b, Prdx3, 4930544G11Rik,
Cpne2, Snrnp27, Cog3, Phka2, En1, B3gnt3, Baz2b, Scgb1c1, Alpk1, Polg, Cspp1, Ap2a1, Kcna7, Ephb3, Dio2, Ids, Mphosph10, Asap2, Plscr1l1, Wdr24, Bscl2, Nes, Krtap4-16, G2e3, Dis3l2,
Hyi, Or2at4, Antkmt, Lhx6, Klhl2, Kat6a, Maoa, Zfp64, Ceacam20, Padi4, Cpne9, Klhl40, Erich4, Or4c125, Myo5b, Raver1, Zfp936, Syt10, Zfp971, Disp2, Zc3h12c, Zbtb17, Fpr-rs4, Igf2bp1, Il17rd,
Nr1h3, Hsh2d, Txnl4b, Prr18, Cfap97d1, Ifnk, Haus2, Bmp2, Trmt11, Got2, Prss47, Uprt, Ptprg, Rpl12, Gnaz, Sult2a5, Ovgp1, Vcf1, Sec14l2, Mthfd2, Qrfp, Nelfe, Minpp1, Clvs1, Mef2d,
Fam222b, Nutm2, Styk1, Sumo2, Clrn1, Tes, Clec4b2, Epb41l4b, Elavl4, Arl2, Usf1, Steap2, Sfswap, Pkhd1l1, Tmem217, Otud1, Patl1, Reep5, Jph2, Dmrt1, Trim46, Csn1s1, Cd83, Rasip1, Adamtsl5,
Zscan18, Or4f52, Ipcef1, Mpc2, Csnk2a1, Rgs14, Hcrtr1, Bpifc, Ccl22, Tmem63a, Bbs7, Plxna1, Kcnq2, Lyzl1, Gsc, Rac1, Psapl1, Ptpn22, B4galt5, Wfdc10, Cd200r1, Zpbp2, Aacs, Vmn1r199, Zfp592,
R3hdm2, Cd300c, Tor2a, Prdm10, Mogat1, Zfp354a, Or1i2, Amotl2, Ckmt1, Ccdc159, Dpf1, Lamb3, Kcnc1, Slc16a9, 4930503B20Rik, Or10j5, Usp13, Npepps, Cxcl5, Oas1h, Nkapd1, Zdhhc17, Mybpc3, Sat2, Crisp2,
Sh2d7, Or13p3, Wnt8b, A630023A22Rik, Tfcp2, Wfdc3, Rdx, Snu13, Fam114a2, Pacc1, Bmp8b, Pyurf, Vangl1, Unc79, Znrf2, Jazf1, Endou, Itm2a, Serinc3, Cemip2, Specc1, Prl6a1, Trmo, Wdr17, Fermt1,
Psmd7, Crip3, Tmem43, Ctnnb1, Sco1, Pdss2, Map2, Tspan5, Ptchd4, Insc, Tafa2, Aldh1a3, Gm10840, Ogfrl1, Gzmd, Ptgs1, H1f2, Arl16, Ccdc92b, Tg, Tspyl3, Apoc2, Krtap12-21, Zfp446, Rhot1,
Wasf1, Dipk2b, Med30, Icam1, Napg, Cimap1d, Med28, B430305J03Rik, Ppp2r5b, Vma12, Cobll1, Spty2d1, Mmgt1, Taf8, 4930455H04Rik, Krtap15-1, Nf1, Glrx, Ifne, Rps6ka1, A430033K04Rik, Clptm1, Esx1, Castor2, Or4g16,
Slc22a7, Chdh, Tyro3, Tmem271rt, Col26a1, Eef2, Lrif1, Clec14a, Lce1j, Gpr87, Mnmip1, Acp6, Pcdhga1, Rsbn1, Agbl5, Slc10a5, Cxcl12, Or51a10, Mvk, Cd5l, Fkbp9, Ldhb, Calr3, Elob, Slc7a9,
Slc35a4, Actn2, Rbm45, Tubb2a, Arrb2, Pik3cg, Pappa2, Fastkd2, Ccer2, Fchsd2, Mospd3, Cyb5r4, Gm9, Mroh1, Tmem26, B020011L13Rik, Xrcc4, Drgx, Nudt18, Rhov, Dnaaf11, Clk4, Zmiz2, Celf5, Ulk4,
Pkn2, Mansc4, Adgrg6, Leg1, Rpl22l1, Tdp2, Cd2bp2, Anxa2r2, Gm5148, Mcfd2, Ms4a20, Cggbp1, Pus1, Shisa6, Gm29094, Aox3, Mia3, Apln, Ggct, Paip2, Slfn9, Serpinb9f, Scrg1, Atp2b4, Hspa1l,
Etnk2, Gfus, Mrps14, Tspan32, 2810408A11Rik, Sybu, Rdh9, Acvr2b, Tmem229a, Homer1, Or52b1, Or10ak16, Tlr6, Ehmt2, Psmb7, Nudt7, Ptcd2, Ak8, Mbd3, Mettl25b, Ctnna2, Traf5, Zgrf1, Myl3, P2ry6,
Arsj, Or5p66, Wdr7, Trdj1, Cndp2, Enc1, Cactin, Tdrd9, Or12d13, Lmtk3, Agap3, Mapkapk2, Gm1123, Tmem41b, Pcdhb7, Rnf141, Nme8, Eps15, Cd151, Nr2f2, Ccl11, Aif1l, Heatr5b, Gas2, Mael,
Depp1, Ms4a13, Snrpb2, H2bc3, Styxl2, H2ac11, Pigt, Tmx4, Mrpl55, Ca11, Fam120a, Neurl4, Rbms1, Krtap11-1, Ltbp4, Brd1, Nabp1, Cdkn3, Dars1, Pdcl, Igkv11-125, Lrrc34, Calml4, Faiml, Igf2,
Hoxa4, Arhgap31, Foxc2, Ppm1a, Or51v14, Atp5f1c, Tnfrsf26, Lrsam1, Zfp638, Adnp2, Chmp2b, Nabp2, Cort, Pafah1b3, H2-Eb1, Scgb3a2, Cyp3a25, Mthfs, Ceacam1, Ube2d1, Gyg1, Mipep, Or51s1, Brap, Nphs1,
Qrich1, Afap1l1, Nop53, Cwc15, Lrp2, Lmln, Zfr2, Cyb5d1, Ice1, P3h3, Csn1s2a, Luc7l, Tmem176b, Trib3, Scrib, Krtap4-7, F10, Foxk2, 4930579F01Rik, Eya1, Cd164l2, Aimp2, Pcdhgc4, Clip2, Sult1d1,
Kprp, Pus10, Sp140, Plac8, Alas2, Cimap1b, Cym, Nudt22, Sim2, Entpd2, Pim3, Dnaaf19, Il36a, Cerk, Nceh1, Guf1, Neu2, Setdb2, Tmigd1, Ubqln5, Fhip1b, Rbbp8, Galnt1, Gm26566, Mrps16,
Mrgprb5, Dip2b, Cdk5, Reg4, Gpr35, Lyz3, Marveld2, Ctf2, Dcdc2a, Als2, Cdc42bpa, Gm3696, Mical3, Bcat2, Vamp1, Sod1, Rab15, Tas2r106, Slc38a9, Gm5901, Fbln5, Prl5a1, Bmp10, Suclg2, Isg15,
Mmd, Nras, Exosc4, Errfi1, Edn2, Chrna3, Drc11, Fbn1, Klhl33, Hsd17b4, Apip, Cyp4f37, Basp1, Cstdc4, Abhd17a, Lemd1, Erp44, Enpp5, Rnf220, Tert, Or10v1, Klf4, Uvssa, Kctd3, Ighv1-63,
Trim37, Gbp2b, Ccna2, Khdc3, Kcng3, Cstdc1, Snrpa, 2610021A01Rik, Tle4, BC034090, Kctd1, Foxj2, C6, Zfp641, Anks3, Tmem229b, Slc7a5, Tmem18, Tgfb1, Zfp94, Ca8, Slx9, Mast1, Slc25a11, Klhl36,
Krtcap2, Noxa1, Gemin6, Alkbh5, Mrpl24, Zbtb8b, Zcchc24, Sult2b1, Gid8, Ssbp2, Rlbp1, Med13l, Il27, Puf60, Ankrd26, Trbv13-2, S100g, Zfp1010, Trem3, Arl4c, Usp31, Slc25a35, Ramp1, Yif1b, Krtap4-26,
C1qtnf4, Gm14137, Tmem214, Rbbp6, Fancg, Capn1, Gria1, Plod3, Gins1, Slmap, Trbv29, Foxk1, Phyhd1, Csrp3, Insr, Nfkb1, Bfar, Magoh, Hoxb4, Gm29666, Cdc40, Cyb5rl, Itm2c, Parp8, Cacul1,
Brpf1, Klk1b26, Tprg1l, Meiob, Lpar2, Zfp692, Prph, Calca, Zfp322a, Actr1b, Vps53, Gfm2, Dhdh, Ipo4, Prdx4, C1ql1, Zfp27, Spag16, Dlg4, Dazl, Adamts10, Cxcr3, Ell3, Spint2, Il18bp,
Nova1, Tuba8, Trim2, 2900092C05Rik, Cfdp1, Plagl2, Cela3a, Elf1, Pcdh10, Cabin1, Lmbrd1, Rps27a, Eif2ak4, Acrv1, Brd10, Tnfrsf21, Dock10, Prex1, Pdc, Ambra1, Arhgap8, Gfra1, Jmjd1c, Tpsg1, Nat14,
Dsn1, Aatf, Rcan2, Myb, Lsm1, Moxd1, Egr3, Lhfpl7, Polr1a, Pmfbp1, Proca1, U2af1l4, Tbc1d25, Plcd4, Arcn1, Plp2, Mon1b, Ankrd42, Meaf6, Zfp827, Sqor, Selenow, Iars1, Slc23a2, Hgh1,
Zscan10, St6gal1, Trim12c, Atp2c1, Ttbk2, Efcab12, Col23a1, Lnx2, Lipe, Mrgprd, Fam181b, Gm6020, Zfp511, Adi1, Cldn1, Adam33, Ndfip2, Fbxo8, Ecm1, Abcc10, Leng8, Prmt2, C5ar2, Efr3a, Tmem169,
Sult2a3, Pcbd2, Zcrb1, Pramel16, Ost4, Dkkl1, Col9a3, Ctdspl2, Ncbp3, Krtap4-24, Amz2, Trip6, Kitl, Zfp59, Nanog, Sorcs1, Zfp438, Rmnd1, Bag4, Tcf12, Zfp1004, Ms4a6d, Rhob, Micall1, Itgb3bp,
Pax5, Map2k3, Naprt, Anapc15, Srpk2, Fuca2, Hcn2, Rrp12, Zbtb33, Mep1a, Nup88, Plekha3, Ptx3, Ints6, Dcaf12, Wars1, Tubd1, Abcg1, Serpinb6c, A830005F24Rik, Tlk1, Mtco1, Dnah11, Pfkfb1, C2,
Esrp1, 4930583I09Rik, Actrt3, Thtpa, Svopl, Commd8, Dapk3, Impdh2, Krtap9-22, Amfr, Zc3h15, Pla2g5, Map3k2, Ipo7, Cep20, Gypc, Tmcc2, Thap11, Nkx2-6, Igkv4-57-1, Slc16a7, Sys1, Git2, Frk, Cdkl3,
Tspyl1, Pcdhb12, Pcp4l1, Cpap, Gk5, Taf1d, Ddx50, Pik3r6, Cipc, Tex48, Fut9, Rock1, Zfp282, Hectd1, Igkv14-130, Def6, Gm20715, Srp9, Lsg1, Noc2l, Sntb1, Nploc4, Mix23, Gbp2, Cntn2,
Anapc11, Phf3, Arg2, Gucy2e, Akap12, Lrig3, Abhd3, Epn2, Zfp426, Lrmda, Fermt2, Acot9, Tmem202, Pld1, Prl7d1, B930094E09Rik, Or52z12, Setd7, Nap1l2, Eif2ak1, Fxr1, Scamp5, Arel1, Ppp2r3d, Or3a1d,
Aox1, Fam110a, Shroom3, Zfp575, Six6, Dnmt1, Atxn7, Ets2, Trarg1, Zfp174, Rgs18, Atp13a5, Unc45b, Prkar2b, Sowaha, Srpra, Myl12a, Or13a25, Lbr, Arhgef10, Nrep, Or5m3b, Or10g1b, St6gal2, Slc68a1,
Mmp10, S100a10, Spns1, Ell2, Htr5b, Wnt2, Eddm13, Bean1, Smap1, Hmgb2, Misp, Clba1, H1f0, Eif2ak3, Pou4f1, Spg21, Atp4a, Slc22a14, Appbp2, Wfdc6b, Gmcl1, Plgrkt, Tnfaip2, Ifit1bl1, Nags,
Abcb9, Serpinb9c, Ppp1r1b, Ccdc198, Dph2, Slc16a2, Rnf11, Abhd8, Akap13, Spry4, Spag17, Lrrc4c, Hipk1, Becn2, Kiaa1522, Sv2c, Cnih1, Cdk15, Gchfr, Sec14l5, Entrep3, Srpx2, Ptov1, Frem1, Anpep
